# FGD1 human tf ARCHS4 coexpression

Organism: Homo sapiens
Source: Enrichr library ARCHS4 TFs Coexp
Set type: genes whose expression correlates most with the named gene across public RNA-seq samples
Resource: http://amp.pharm.mssm.edu/archs4

Genes (299):
VANGL2 LRRN1 CARM1 TENM3 EPHB4 PTPN14 ERCC2 PHC1P1 CDC25A ITGB5 ILF3 GNB1 SERPINH1 KIRREL1 MPZL1 GLI2 PTGFRN SMARCD1 LOC102724560 CBX2 TUBB CKAP4 DLG5 SMARCA1 CTIF
NSG2 SEPHS1 MARVELD1 MEX3D MLLT1 EEF2 RBFOX2 NDST1 TMEM132A USP22 BCL9 MAP4 CCNF EXTL3 RAI14 KIF7 DAG1 DDR1 CDH24 SSRP1 PIK3R2 RBPMS2 CNTFR ARHGEF17 PARVA
TEAD2 CDK16 PFAS RCOR2 LARP1 SELENON GPX8 MAGED4B GPC1 NEO1 TRIM28 MTA1 DBN1 LZTS2 DOCK1 SEZ6L2 TEAD3 TAF6 MRFAP1 IPO5 TWIST1 OLFM2 RAC3 HMGA2 PTOV1
GALNT2 TBC1D16 B4GALT2 CBS HIP1 NONO GPSM1 EXT1 GPR176 PLS3 ROBO1 COL4A5 APP HNRNPA3 KHDRBS1 ZSCAN10 GANAB FERMT2 MARCHF4 LMNB2 NXN CAD SDC3 FAM171A2 YBX1
KDM1A RTN4 SCRIB FZD2 UBFD1 IGSF3 NRSN2 COL26A1 STRN4 CTB-50L17.10 FSCN1 PTK7 PTMS MID1 TIMP2 COL5A1 PIP4K2B ADGRB2 CELSR2 FBN3 OBSL1 CDC42BPB U2AF2 SENP3 CHST3
SALL2 ICMT MYH10 IGF2BP2 SLC7A3 ACLY UBE2S NUCKS1 PCOLCE MRC2 IGFBP2 ZC3H7B IPO9 VCL TMEFF1 RIMS4 COL4A6 MFGE8 PLXNA1 ISYNA1 SFRP1 SH3GL1 PCGF2 SREBF2 CLIC4
RPRM ABL1 MAGED1 B4GALNT4 TRIM71 BEX3 PRMT1 WIZ GPRIN1 CHD4 COL1A1 LAMB2 NAV2 FZD7 GTF3C1 YWHAE POU5F1 CAVIN1 HDLBP TUB SPRY4 NACC1 KIAA1549 TCF3 CHPF
KPNB1 PRRC2A IGF2BP1 SCARF2 SEPTIN11 RCN1 CACNG7 DZIP1 SEMA6A AIF1L RTL6 CADM4 TTYH3 LRFN4 SPTAN1 MED13P1 PHLDA3 SCAF1 SCARA3 PTPRU PRRC2B NALF2 SALL1 YAP1 LOXL2
FSTL1 TEAD4 COL6A2 NFATC4 AHCY UNC119B PSMD2 ADAMTS7 SMARCA4 USP5 VRTN CRTAP SH3BP4 DLGAP4 LRP3 TIMELESS NES CD276 PODXL NLGN2 ZNF532 FBXL19 AP3D1 ATN1 ANKRD52
POFUT2 ZNF423 NR2F1 ZNF512B FGFR1 DCHS1 SHC1 LOXL1 ADGRL2 UBQLN4 ZMYM3 P3H3 DPYSL3 CALU CHERP KHSRP ADGRL1 TNPO2 LAMC1 SMO PHC1 SIX5 AMOTL2 SYDE1 FOXD1
ZNF503 CELSR3 SPINDOC VAT1 CNOT12 ACTG1 HACD3 DVL3 HS6ST1 COL6A1 SAE1 LIN28A SH3PXD2B PARP1 PLCG1 SLC39A7 UBA1 TMEM184B AFAP1 NYNRIN JPT2 MEGF8 DAB2IP ZBTB12 SFRP2
ARMCX2 MARCKSL1 MTCL2 PXDN ITSN1 BCAR1 LLGL1 FKBP10 TEAD1 CSNK1E RCC2 IGF2BP3 TRAM2 CBARP NCKAP1 PHGDH KDELR1 TIGD5 HCFC1 PTPRS FOXM1 PLOD1 PTBP1 LAMB1
